Disease: autosomal recessive spinocerebellar ataxia 28
Species: Xenopus laevis
Database: Alliance of Genome Resources disease annotations
Description: An autosomal recessive cerebellar ataxia characterized by onset in early childhood of mildly delayed motor development, gait ataxia, incoordination of fine motor movements, and dysarthria that has material basis in homozygous mutation in the THG1L gene on chromosome 5q33.
Identifier: DOID:0070409
Synonyms: SCAR28; THG1L-RELATED DISORDER
Parent terms: is a autosomal recessive cerebellar ataxia
Evidence codes: IEA electronic annotation

Associated genes (1):
- thg1l.L (tRNA-histidine guanylyltransferase 1-like L homeolog): implicated via orthology, IEA based on THG1L (Hsa)
